microRNA set: LGTN
Species: Homo sapiens
Database: miEAA, miRTarBase mature

microRNAs (2):
hsa-miR-221-3p, hsa-miR-877-3p
